Organism: Rattus norvegicus
Source: Alliance of Genome Resources disease annotations
Evidence codes: IEA electronic annotation

Associated genes (1):
- Slc5a5 (solute carrier family 5 member 5): implicated via orthology, IEA based on SLC5A5 (Hsa)

Disease: thyroid dyshormonogenesis 1
A familial thyroid dyshormonogenesis that has material basis in homozygous or compound heterozygous mutation in SLC5A5 on chromosome 19p13.11.
Identifier: DOID:0112185
Synonyms: genetic defect in thyroid hormonogenesis 1; Hypothyroidism, Congenital, due to Dyshormonogenesis, 1; iodide accumulation, transport, or trapping defect; iodine accumulation, transport, or trapping defect; SLC5A5-RELATED CONDITION; TDH1
Parent terms: is a autosomal recessive disease; is a familial thyroid dyshormonogenesis
